Streptococcus pneumoniae D39: curated Gene Ontology annotations
Source: UniProt-GOA
Evidence codes: EXP inferred from experiment; IDA direct assay; IMP mutant phenotype; IPI physical interaction; ISS sequence or structural similarity

cell division site (cellular component, GO:0032153)
- ccrZ (Cell cycle regulator CcrZ): located in, IDA PMID:34373624
- ftsZ (Cell division protein FtsZ): located in, IDA PMID:34373624
- rocS (Regulator of chromosome segregation): located in, ISS

cell septum (cellular component, GO:0030428)
- pcsB (Peptidoglycan hydrolase PcsB): located in, EXP PMID:22006325

cell surface (cellular component, GO:0009986)
- rqcH (Rqc2 homolog RqcH): located in, ISS
- spuA (Pullulanase A): located in, ISS
- pgk (Phosphoglycerate kinase): located in, IDA PMID:24196407

cytoplasm (cellular component, GO:0005737)
- rqcH: located in, ISS
- ccrZ: located in, IDA PMID:34373624
- ftsZ: located in, IDA PMID:34373624
- walR (Transcriptional regulatory protein WalR): located in, EXP PMID:20622066

cytosol (cellular component, GO:0005829)
- murA1 (UDP-N-acetylglucosamine 1-carboxyvinyltransferase): located in, ISS

extracellular region (cellular component, GO:0005576)
- ply (Pneumolysin): located in, ISS
- pcsB: located in, EXP PMID:17449619

host cell plasma membrane (cellular component, GO:0020002)
- ply: located in, EXP PMID:28323617

nucleoid (cellular component, GO:0009295)
- rocS: located in, ISS

peptidoglycan-based cell wall (cellular component, GO:0009274)
- pgk: located in, IDA PMID:24196407

plasma membrane (cellular component, GO:0005886)
- macP (Penicillin-binding protein 2a activator MacP): located in, EXP PMID:29487215
- pbp2a (Penicillin-binding protein 2a): located in, EXP PMID:29487215
- ftsE (Cell division ATP-binding protein FtsE): located in, EXP PMID:22006325
- pcsB: located in, EXP PMID:17449619
- stkP (Serine/threonine-protein kinase StkP): located in, EXP PMID:22431591
- ftsX (Cell division protein FtsX): located in, EXP PMID:22006325
- rocS: located in, ISS
- walJ (Exodeoxyribonuclease WalJ): located in, EXP PMID:20622066

DNA damage response (biological process, GO:0006974)
- ccrZ: involved in, ISS

DNA replication initiation (biological process, GO:0006270)
- yabA (Replication initiation control protein YabA): involved in, IMP PMID:34373624
- ccrZ: involved in, IMP PMID:34373624
- dnaA (Chromosomal replication initiator protein DnaA): involved in, IMP PMID:34373624

amino acid transport (biological process, GO:0006865)
- egtUA (Probable ergothioneine transport ATP-binding protein EgtUA): involved in, IMP (has input ergothioneine) PMID:36481738
- egtUBC (Ergothioneine transporter EgtUBC): involved in, IMP (has input ergothioneine) PMID:36481738

bacterial nucleoid DNA packaging (biological process, GO:0036386)
- rocS: involved in, IMP PMID:31182798

cell division (biological process, GO:0051301)
- ccrZ: involved in, IMP PMID:34373624
- ftsZ: involved in, IDA PMID:34373624

cellular response to antibiotic (biological process, GO:0071236)
- murA1: involved in, IMP PMID:23571543

glycerol metabolic process (biological process, GO:0006071)
- glpK (Glycerol kinase): involved in, ISS

negative regulation of DNA-templated transcription (biological process, GO:0045892)
- ccpA (Catabolite control protein A): involved in, IMP PMID:17496092

negative regulation of FtsZ-dependent cytokinesis (biological process, GO:2000245)
- rocS: involved in, ISS

peptidoglycan biosynthetic process (biological process, GO:0009252)
- murA1: involved in, ISS

positive regulation of fibrinolysis (biological process, GO:0051919)
- pgk: involved in, IPI with UniProtKB:P00747, UniProtKB:P00749 PMID:24196407; involved in, IPI with UniProtKB:P00747, UniProtKB:P00750 PMID:24196407

positive regulation of plasminogen activation (biological process, GO:0010756)
- pgk: involved in, IPI with UniProtKB:P00749 (has input UniProtKB:P00747) PMID:24196407; involved in, IPI with UniProtKB:P00750 (has input UniProtKB:P00747) PMID:24196407

quaternary ammonium group transport (biological process, GO:0015697)
- egtUA: involved in, IMP (has input ergothioneine) PMID:36481738
- egtUBC: involved in, IMP (has input ergothioneine) PMID:36481738

regulation of DNA replication (biological process, GO:0006275)
- dnaA: involved in, IMP PMID:34373624

regulation of DNA-templated transcription (biological process, GO:0006355)
- walK (Sensor histidine protein kinase/phosphatase WalK): involved in, IMP (has input UniProtKB:A0A0H2ZQ76; has input UniProtKB:A0A0H2ZNC4) PMID:23013245

regulation of cell cycle (biological process, GO:0051726)
- ccrZ: involved in, IMP PMID:34373624

signal transduction (biological process, GO:0007165)
- walK: involved in, IMP PMID:23013245; involved in, IMP PMID:20190050

ABC-type quaternary ammonium compound transporting activity (molecular function, GO:0015418)
- egtUBC: enables, IMP (has input ergothioneine) PMID:36481738

ATP hydrolysis activity (molecular function, GO:0016887)
- ftsE: enables, EXP PMID:27167971
- egtUA: enables, IMP PMID:36481738

DNA binding (molecular function, GO:0003677)
- rocS: enables, ISS

UDP-N-acetylglucosamine 1-carboxyvinyltransferase activity (molecular function, GO:0008760)
- murA1: enables, ISS

aldehyde dehydrogenase (NAD+) activity (molecular function, GO:0004029)
- adhE (Aldehyde-alcohol dehydrogenase): enables, ISS

angiostatin binding (molecular function, GO:0043532)
- pgk: enables, IPI with UniProtKB:P00747 PMID:24196407

carbohydrate kinase activity (molecular function, GO:0019200)
- ccrZ: enables, ISS

ethanol dehydrogenase (NAD+) activity (molecular function, GO:0120542)
- adhE: enables, EXP PMID:25312953

glycerol kinase activity (molecular function, GO:0004370)
- glpK: enables, ISS

peptidoglycan glycosyltransferase activity (molecular function, GO:0008955)
- pbp2a: enables, ISS

phosphoprotein phosphatase activity (molecular function, GO:0004721)
- walK: enables, IMP (has input UniProtKB:A0A0H2ZN37) PMID:23013245; enables, IMP (has input UniProtKB:A0A0H2ZN37) PMID:20190050

phosphotransferase activity, alcohol group as acceptor (molecular function, GO:0016773)
- ccrZ: enables, ISS

protease binding (molecular function, GO:0002020)
- pgk: enables, IPI with UniProtKB:P00750 PMID:24196407; enables, IPI with UniProtKB:P20918 PMID:24196407

protein binding (molecular function, GO:0005515)
- ccrZ: enables, IPI with UniProtKB:A0A0H2ZNE0 PMID:34373624
- ftsZ: enables, IPI with UniProtKB:A0A0H2ZQL5 PMID:34373624
- cps2D (Tyrosine-protein kinase CpsD): enables, IPI with UniProtKB:A0A0H2ZKY7 PMID:31182798
- lpdA (Dihydrolipoyl dehydrogenase): enables, IPI with UniProtKB:A0A0H2ZMS4 PMID:21602335
- SPD_1409 (ABC transporter domain-containing protein): enables, IPI with UniProtKB:A0A0H2ZLP5 PMID:21602335
- rocS: enables, IPI with UniProtKB:Q9ZII6 PMID:31182798

protein histidine kinase activity (molecular function, GO:0004673)
- walK: enables, IMP (has input UniProtKB:A0A0H2ZN37) PMID:23013245; enables, IMP (has input UniProtKB:A0A0H2ZN37) PMID:20190050
- hk06 (Sensor histidine protein kinase HK06): enables, ISS

protein serine kinase activity (molecular function, GO:0106310)
- stkP: enables, EXP PMID:22431591

pullulanase activity (molecular function, GO:0051060)
- spuA: enables, ISS

ribokinase activity (molecular function, GO:0004747)
- ccrZ: enables, ISS

serine-type D-Ala-D-Ala carboxypeptidase activity (molecular function, GO:0009002)
- pbp2a: enables, ISS
